Organism: Homo sapiens
Source: GeneSigDB
Tissue: Lymphoma
Study organism: Human
Platform: affy_U133Plus2
Source paper: PMID 17304354, Table3s1

Genes (53):
ABCB1, ADRB1, AE000661.11, CCL5, CD160, CD244, CD8A, CD8B, CHN2, CRTAM, CST7, CTSW, DBN1, DKK3, EOMES, FCRL3, GALNT11, GNLY, GZMK, IFNG, IL1B, ITGA1, KIR3DL2, KIR3DL3, KLRC1,
KLRC3, KLRC4, KLRD1, KLRF1, KLRK1, LYZ, MAFF, MATK, MS4A6A, NELL2, NKG7, PALM2AKAP2, PARP8, PECAM1, PIK3R1, PTGDR, PVALB, RORB, SAMD3, SPRY2, STAT4, SYTL2, TGFBI, TRGC2, TSC22D3,
VIM, XCL1, YBX3

Signature: Lymphoma_Piccaluga07_70genes
Table 3s. Genes differentially expressed in CD4+ vs. CD8+ non-neoplastic T-lymphocytes
